Organism: Homo sapiens
Source: DSigDB
Evidence: text mining of abstracts

Genes named with it (1):
- GRM2 (glutamate metabotropic receptor 2): PMID 22544017, 21704048, 21110815, 24035403, 21226317

Compound: LY404039
